# positive regulation of epithelial cell proliferation

Organism: Danio rerio
Source: Gene Ontology annotations
Aspect: biological process
Evidence codes: IBA biological aspect of ancestor; ISS sequence or structural similarity

Any process that activates or increases the rate or extent of epithelial cell proliferation.

Genes annotated directly (3):
- c5ar1 (complement C5a receptor 1): involved in, ISS
- erbb3a (erb-b2 receptor tyrosine kinase 3a): involved in, IBA
- si:ch73-383l1.1 (si:ch73-383l1.1): involved in, IBA

Further genes annotated to more specific terms (7):
apela, aplnrb, gdf2, saal1, aplnra, extl3, vegfaa

Identifier: GO:0050679
Synonyms: up regulation of epithelial cell proliferation; up-regulation of epithelial cell proliferation; upregulation of epithelial cell proliferation
Parent terms: is a positive regulation of cell population proliferation; is a regulation of epithelial cell proliferation
Regulates: positively regulates epithelial cell proliferation
Child terms with annotated genes: positive regulation of endothelial cell proliferation (5); positive regulation of keratinocyte proliferation (1); positive regulation of synoviocyte proliferation (1)
